Transcription factor: ZNF213 (zinc finger protein 213)
Species: Homo sapiens
Database: ChEA3 tissue library, ovary
Content: genes co-expressed with the factor in samples of this tissue

Co-expressed genes (300):
RP3-431A14.4, KRT16P5, GJA8, ABHD17AP6, PCBP2P1, NXNL1, ATN1, RP11-438N5.4, MRPS21P8, HMGN1P36, DDX11L10, AC007389.1, FNDC11, SV2B, AVPR2, RP11-934B9.3, TEPSIN, UNC93B8, FHP1, AC138035.3, CAP2P1, NTN3, RP11-118M12.2, NPFF, CC2D1A,
TMEM191A, PIGQ, WDR86, CICP18, PRSS22, CABIN1, OVOL3, ADGRL1, RP11-34E5.4, TRMT61A, SPRR2B, WDR24, BRD4, TUBB3P2, ADCY5, GRID2IP, XXCOS-LUCA11.5, INF2, CDCA4P2, RPSAP18, LLGL1, TMEM95, RP13-608F4.5, GPER1, OTOG,
MSLNL, FGFRL1, TSC2, PHOSPHO1, RHBDF1, TMEM201, VENTXP6, RP3-465N24.5, SCARF2, ANKRD33, LRPAP1, RPTOR, PASK, NTHL1, EFEMP2, INTS1, RP11-548K12.3, NGFR, CALML3, GET4, MT1JP, KRTAP12-4, CTC-422A18.2, RIPOR3, FFAR3,
WDR6, IDUA, HCAR2, PCNX3, PTPN23, GS1-259H13.7, GJC2, GLI4, DUOXA2, PKD1P1, ATP13A1, SPATC1L, NOD2, PGLYRP1, TNFRSF1A, FAM43A, RP11-5P18.10, MIB2, MEGF6, FGF17, NOTCH1, TELO2, E4F1, ULK1, EMC10,
ADAM8, SLC18A3, CHRNG, NCDN, HCFC1, FAM171A2, ZSWIM4, CAPN10, TTYH3, VTI1BP4, NEURL4, TMEM88, CICP14, RFX1, RP11-354B3.1, TMEM39B, RTL8C, FAM181A, AMDHD2, CHTF18, RAB40C, NAA60, GZMM, VPS9D1, LRP3,
RP11-368J22.2, WFS1, ANKRD20A11P, PFKL, RP11-53M11.5, AC255093.2, AC009518.3, AHDC1, TBC1D10C, KRT16P6, ZSCAN25, SH3TC1, PITPNM1, GLIS2, OSM, TBC1D24, RBBP8NL, RAI1, ARHGEF17, GPR162, C1orf159, TCEA2, HSPB6, ABHD16B, TBL3,
RP11-57B24.1, PLXNA1, PACS2, WIZ, ALKBH4, B3GAT1, KLF2, SYS1, SBNO2, NOTCH3, AC104131.1, SHISAL2A, IKBKG, REXO1, NANOS3, ZIC1, RBMXL3, TREML5P, WASH2P, IGSF9B, RASSF10, PNPLA6, DTX2P1, ZNF513, LIMS2,
CROCCP1, CLDN3, PDZD4, CDPF1, TPPP, OBSCN, LAMA5, KLHL26, TMEM150A, MYPOP, RNF44, PEX10, LRWD1, ZNF497, TNFRSF25, CYP26B1, GDF5, SNX21, CLIP3, DNAAF5, C1QL1, RPS2P44, CASKIN2, AC141586.5, KCNJ12,
MC1R, FOXO3B, LRRTM1, CRTC1, PRKD2, SSH3, B4GALT7, BCRP6, USP17L23, RP11-19J5.1, MMP15, POFUT2, NFIX, HS6ST1P1, RP11-106M3.2, SCNN1D, CHPF, ZNF598, SCARF1, RBM38, SCARA3, OTUB1, MED16, HACL2, NPEPL1,
SCN5A, CORO1B, IRF2BPL, TMEM198, TRIM3, TMEM175, CTD-2135J3.4, CR392000.1, AC114783.1, SETD1B, ZNF316, PKD1P6, RABEP2, KLHL25, CIMAP1B, TRAPPC5, TNRC18, CD276, VPS51, CLDND2, FZD2, TNK2, CLDN5, NATD1, VASN,
NCOR2, RP11-157F24.1, SCAP, RET, SCRN2, PKD1P5, LTBP4, CH507-9B2.5, RP11-460E7.8, QRFP, NOTUM, LCN6, PREX1, DOCK8-AS1, FOXK1, KRT5, VPS37C, HDAC4, POMGNT2, ZNF517, GTPBP6, EPN1, FBXL14, PCDHB4, SBF1,
ARMC5, RP11-1212A22.1, TMEM259, TMEM161A, CORO7, ACACB, FBXW4, MYO9B, KDM4B, RTEL1-TNFRSF6B, ARFRP1, HDAC5, ARFGAP1, GPSM1, CFAP410, ALDH16A1, DDX11, ZFTA, ADRA2A, RP11-62H7.2, ACAP3, WDR90, ANAPC5, JAG2, KCNT1
